Set: atrophic gastritis
Species: Homo sapiens
Database: Harmonizome dataset DISEASES Text-mining Gene-Disease Association Evidence Scores
Set type: disease
Association: gene-disease associations from automated text-mining of biomedical literature
Measurement: association by text-mining

Genes (155):
GAST CBLIF ATP4A ATP12A PGC ELP1 CHGA TFF2 GHRL SST PGA4 PGA3 IL1B CDX2 OR6C1 MEN1 ATP6V1G1 IL1RN PTPN11 TP53 TRAPPC2L TFF1 DLK1 NDUFS5 RUNX3
ATP6V1F HDC SHH PCNA CCKBR ARRDC4 NOXO1 ODC1 CD79A ATP6V0B PTGS2 HSPB7 GKN1 CXCL8 CDH1 LIPF GAB1 TP53I3 CTSW MUC1 ADH7 CDX1 TFF3 MUC2 MET
DAP3 UFM1 SRC ATP4B ALDH2 PTPN3 CCK HRH2 FGF20 PDCD6IP POLR1G HSPD1 GUCA2B RPS12 GRP POMP MUC5B AICDA RNF7 DNAH8 NLRX1 MUC6 TLR4 CCT3 NOD1
UBIAD1 LTA FUBP1 PSME1 CLCF1 TEAD1 CHGB RFC2 YAP1 SYP PRAMEF10 MIR146A OR5K1 FOXA3 NDUFV2 RIOX2 NOCT ABO GJB1 MLN BCL2 AIRE PRG1 MBOAT4 CAT
RYK CTHRC1 PRKCH RAB23 EGFR IER3 LGR5 MMD RER1 PSCA PAM SPRY4 MGST1 SOD2 CLDN18 FOXJ1 HBEGF PPY NAGS PPP1R13L GHSR TUBGCP4 NFATC3 TLR2 CCNC
TCEA1 TAB1 HLA-DQA1 HLA-DQA2 TNF FTL FTH1 SAMD11 ORM1 PEX10 MAP3K7 NRAS THBS4 HSPA1L PIWIL1 GSTP1 TLR5 NUDT10 CARD8 STAT3 GKN2 OR10T2 XRCC1 NFKB2 INS
SPN EPHA2 SPTAN1 PLCE1 SMOX
